Organism: Drosophila melanogaster
Source: Alliance of Genome Resources disease annotations
Evidence codes: IEA electronic annotation

Associated genes (1):
- GluRS-m (Glutamyl-tRNA synthetase, mitochondrial): implicated via orthology, IEA based on EARS2 (Hsa)

Disease: combined oxidative phosphorylation deficiency 12
A combined oxidative phosphorylation deficiency characterized by infantile onset of hypotonia and delayed psychomotor development or developmental regression that has material basis in homozygous or compound heterozygous mutation in the EARS2 gene on chromosome 16p12.2.
Identifier: DOID:0111493
Synonyms: COXPD12; EARS2-RELATED CONDITION; EARS2-RELATED DISORDERS; leukoencephalopathy-thalamus and brainstem anomalies-high lactate syndrome; leukoencephalopathy with thalamus and brainstem involvement and high lactate; LTBL
Parent terms: is a autosomal recessive disease; is a combined oxidative phosphorylation deficiency; is a Leukoencephalopathies
